Organism: Homo sapiens
Source: Harmonizome dataset CTD Gene-Chemical Interactions
Set type: chemical
Association: gene-chemical associations by manual literature curation
Measurement: association by literature curation

Genes (23):
ABCB1, CHUK, CXCL8, CYP1A2, CYP2A6, CYP2C9, CYP2D6, CYP3A4, IFNG, IKBKB, IL1B, IL6, MAP2K1, MPO, NFKBIB, NOS2, PLA2G2A, PTGS2, RELA, RPS6KA1, RPS6KA5, TNF, UGT1A9

Gene set: Mangifera indica extract
Link: http://ctdbase.org/detail.go?type=chem&acc=C501277
